Organism: Candida albicans SC5314
Source: Gene Ontology annotations
Aspect: molecular function
Evidence codes: IBA biological aspect of ancestor

Genes annotated directly (1):
- URA6: enables, IBA

GO term: UMP kinase activity
Catalysis of the reaction: ATP + UMP = ADP + UDP.
Identifier: GO:0033862
Parent terms: is a nucleoside monophosphate kinase activity
